3'-5' RNA polymerase activity
Saccharomyces cerevisiae S288C, Gene Ontology annotations

Catalysis of the reaction: nucleoside triphosphate + RNA(n) = diphosphate + RNA(n+1); the synthesis of RNA from ribonucleotide triphosphates in the presence of a nucleic acid template, via extension of the 5'-end.

Identifier: GO:0097748
Parent terms: is a RNA polymerase activity
Aspect: molecular function
Evidence codes: EXP inferred from experiment; IEA electronic annotation

Genes annotated directly (1):
- THG1 (tRNA guanylyltransferase): enables, EXP PMID:16731615; EXP PMID:24548272; EXP PMID:33790044; IEA
